# flat occipital bone

Organism: Mus musculus
Source: Mouse Genome Informatics, Mammalian Phenotype annotations of single-gene genotypes

abnormal flatness of the bone at the lower, posterior part of the skull

Genes whose perturbation gives this phenotype (2):
- Mbtd1 (mbt domain containing 1): Mbtd1<tm1Homy>/Mbtd1<tm1Homy> PMID:21252303
- Psip1 (PC4 and SFRS1 interacting protein 1): Psip1<Gt(betageo)1Hgs>/Psip1<Gt(betageo)1Hgs> PMID:16980622

Identifier: MP:0030289
Synonyms: flattened occipital bone
Parent terms: is a abnormal occipital bone morphology
